Set: astressin
Species: Homo sapiens
Database: Harmonizome dataset Guide to Pharmacology Chemical Ligands of Receptors
Description: A 30-membered homodetic cyclic peptide comprising the sequence D-Phe-His-Leu-Leu-Arg-Glu-Val-Leu-Glu-Nle-Ala-Arg-Ala-Glu-Gln-Leu-Ala-Gln-Glu-Ala-His-Lys-Asn-Arg-Lys-Leu-Nle-Glu-Ile-Ile-NH2 cyclised by an amide bridge, formed by condensation of the side-chain carboxy group of the Glu residue at position 19 and the side-chain amino group of the Lys residue at posoition 22. (Chemical Entities of Biological Interest Ontology, CHEBI_76649)
Link: http://www.guidetopharmacology.org/GRAC/LigandDisplayForward?ligandId=925
Set type: ligand (chemical)
Association: receptor-ligand (chemical) associations by expert curation
Measurement: association by literature curation

Genes (2):
CRHR1 CRHR2
